Organism: Rattus norvegicus
Source: Alliance of Genome Resources disease annotations
Evidence codes: IEA electronic annotation

Associated genes (7):
- Akr1c1 (aldo-keto reductase family 1, member C1): implicated via orthology, IEA based on AKR1C2 (Hsa), AKR1C4 (Hsa)
- Akr1c12l1 (aldo-keto reductase family 1, member C12-like 1): implicated via orthology, IEA based on AKR1C2 (Hsa), AKR1C4 (Hsa)
- Akr1c13 (aldo-keto reductase family 1, member C13): implicated via orthology, IEA based on AKR1C2 (Hsa), AKR1C4 (Hsa)
- Akr1c14 (aldo-keto reductase family 1, member C14): implicated via orthology, IEA based on AKR1C2 (Hsa), AKR1C4 (Hsa)
- Akr1c19 (aldo-keto reductase family 1, member C19): implicated via orthology, IEA based on AKR1C2 (Hsa), AKR1C4 (Hsa)
- Akr1c2 (aldo-keto reductase family 1, member C2): implicated via orthology, IEA based on AKR1C2 (Hsa)
- Akr1c3l1 (aldo-keto reductase family 1 member C3-like 1): implicated via orthology, IEA based on AKR1C2 (Hsa), AKR1C4 (Hsa)

Disease: 46,XY sex reversal 8
A 46 XY sex reversal characterized by an XY karyotype, phenotypically female genitalia and failure to develop secondary sexual characteristics at puberty including menstruation that has material basis in homozygous or compound heterozygous mutation in the AKR1C2 gene on chromosome 10p15.1.
Identifier: DOID:0111773
Synonyms: 46,XY DISORDER OF SEX DEVELOPMENT DUE TO TESTICULAR 17,20-DESMOLASE DEFICIENCY; male pseudohermaphroditism due to deficiency of testicular 17,20-desmolase; SRXY8; TDD
Parent terms: is a autosomal recessive disease; is a 46,XY complete gonadal dysgenesis
